abdominal lateral oblique muscle 1 founder cell
Drosophila melanogaster, FlyBase phenotype annotations (phenotypic class, or the anatomical structure affected)

Muscle founder cell that generates an abdominal lateral oblique muscle 1 fiber (Cox and Baylies, 2005).

Identifier: FBbt:01000615
Parent terms: is a muscle founder cell; part of embryonic abdominal segment

Genes whose perturbation gives this phenotype (3):
- wg (wingless): wg<PE6> PMID:15647321; wg<l-17> PMID:15647321; wg<PE4> PMID:15647321; 4 more
- Apc2 (Adenomatous polyposis coli 2): Apc2<d40> PMID:15647321
- hh (hedgehog): hh<21> PMID:15647321
